Gene group: Solute carrier family 53 (SLC53)
Species: Homo sapiens
Database: HGNC gene groups
Description: References: PMID:23791524.
Identifier: HGNC group 2203
Parent terms: subgroup of Solute carrier families (SLC)

Members (1):
- XPR1 (xenotropic and polytropic retrovirus receptor 1)
